Organism: Homo sapiens
Source: Enrichr library Jensen TISSUES
Set type: genes or proteins expressed in a tissue or cell type
Resource: http://tissues.jensenlab.org/

Genes (12):
IL1B, ALB, EDN1, HECA, MADCAM1, KNG1, ACKR1, NTAN1, AQP1, MPO, TAC1, NOS3

Gene list: Venule
